Organism: Mus musculus
Source: Mouse Genome Informatics, Mammalian Phenotype annotations of single-gene genotypes

Genes whose perturbation gives this phenotype (20):
- Akt1 (Akt serine/threonine kinase 1): Akt1<tm1Hem>/Akt1<tm1Hem> PMID:12783884
- C3 (complement component 3): C3<tm1Crr>/C3<tm1Crr> PMID:19205046
- Gjb3 (gap junction protein, beta 3): Gjb3<tm1Kwi>/Gjb3<tm1Kwi> PMID:11237463
- Grb2 (growth factor receptor bound protein 2): Grb2<tm2Paw>/Grb2<tm2Paw> PMID:11369229; Grb2<tm1Paw>/Grb2<tm2Paw> PMID:11369229
- Bcas3 (BCAS3 microtubule associated cell migration factor): Bcas3<tm1.1Msin>/Bcas3<tm1.1Msin> PMID:29618843
- Ptp4a2 (protein tyrosine phosphatase 4a2): Ptp4a2<Gt(AQ0673)Wtsi>/Ptp4a2<Gt(AQ0673)Wtsi> PMID:22791713
- Arap3 (ArfGAP with RhoGAP domain, ankyrin repeat and PH domain 3): Arap3<tm1.2Sve>/Arap3<tm1.2Sve> PMID:20978237
- Ssr3 (signal sequence receptor, gamma): Ssr3<tm1Ryn>/Ssr3<tm1Ryn> PMID:21246656
- Lama5 (laminin, alpha 5): Lama5<tm1Jhm>/Lama5<tm1Jhm> PMID:9852162
- Itgav (integrin alpha V): Itgav<tm1Hyn>/Itgav<tm1Hyn> PMID:9827803
- Gjb2 (gap junction protein, beta 2): Gjb2<tm1Kwi>/Gjb2<tm1Kwi> PMID:9508777
- Cdh1 (cadherin 1): Cdh1<tm1.1Mpst>/Cdh1<tm1.1Mpst> PMID:20652949
- Ppard (peroxisome proliferator activator receptor delta): Ppard<tm1.1Rev>/Ppard<tm1.1Rev> PMID:11756685
- Mapk14 (mitogen-activated protein kinase 14): Mapk14<tm3.1(Mapk11)Nbr>/Mapk14<tm3.1(Mapk11)Nbr> PMID:21768366
- Csde1 (cold shock domain containing E1, RNA binding): Csde1<tm1Fda>/Csde1<tm1Fda> PMID:28386023
- Alkbh1 (alkB homolog 1, histone H2A dioxygenase): Alkbh1<tm1.1Lpkn>/Alkbh1<tm1.1Lpkn> PMID:18163532
- Llgl2 (LLGL2 scribble cell polarity complex component): Llgl2<Gt(XS0846)Wtsi>/Llgl2<Gt(XS0846)Wtsi> PMID:21606200
- Inf2 (inverted formin, FH2 and WH2 domain containing): Inf2<tm1.1(KOMP)Vlcg>/Inf2<tm1.1(KOMP)Vlcg> PMID:29309034
- Rgcc (regulator of cell cycle): Rgcc<tm1(KOMP)Wtsi>/Rgcc<tm1(KOMP)Wtsi> PMID:23695833
- Cited1 (Cbp/p300-interacting transactivator with Glu/Asp-rich carboxy-terminal domain 1): Cited1<tm1Dunw>/Y PMID:14673158

Further genes annotated to more specific terms (30):
Ago2, Apela, Ccdc8, Ccnc, Chm, Colgalt1, Csf2, Ddx11, Dlk1, Egfr, Elavl1, Fubp1, Fzr1, Gab1, Hoxa13, Itgb8, Mapk1, Myc, Myh9, Nodal, Nsdhl, Numb, Paxip1, Pcgf6, Pparg,
Slc38a4, Ttpa, Ubr4, Usp22, Zfp36l1

Phenotype: decreased placental labyrinth size
reduction in the size of the structure where embryonic blood vessels are surrounded by trophoblast cells and maternal blood
Identifier: MP:0011521
Synonyms: reduced placental labyrinth size; small placental labyrinth
Parent terms: is a abnormal placenta labyrinth size
Child terms with annotated genes: placental labyrinth hypoplasia (18); thin placenta labyrinth (14)
